autosomal dominant nonsyndromic deafness 17
Xenopus tropicalis, Alliance of Genome Resources disease annotations

An autosomal dominant nonsyndromic deafness that is characterized by postlingual onset with high frequency progressive hearing loss and has material basis in mutation in the MYH9 gene on chromosome 22q12.

Identifier: DOID:0110548
Synonyms: autosomal dominant deafness 17; AUTOSOMAL DOMINANT NONSYNDROMIC HEARING LOSS 17; deafness, autosomal dominant nonsyndromic sensorineural 17; DFNA17; late-onset progressive hereditary hearing impairment due to cochleosaccular degeneration
Parent terms: is a autosomal dominant nonsyndromic deafness; is a MYH-9 related disease
Evidence codes: IEA electronic annotation

Associated genes (1):
- myh9 (myosin heavy chain 9): implicated via orthology, IEA based on MYH9 (Hsa)
